IMP metabolic process
Sus scrofa, Gene Ontology annotations

The chemical reactions and pathways involving IMP, inosine monophosphate.

Identifier: GO:0046040
Synonyms: IMP metabolism
Parent terms: is a purine ribonucleotide metabolic process; is a purine ribonucleoside monophosphate metabolic process
Child terms with annotated genes: IMP biosynthetic process (10); IMP catabolic process (4)
Aspect: biological process
Evidence codes: IBA biological aspect of ancestor; ISS sequence or structural similarity

Genes annotated directly (4):
- ADSS1 (adenylosuccinate synthase 1): involved in, IBA
- ADSS2 (adenylosuccinate synthase 2): involved in, IBA
- HPRT1 (hypoxanthine phosphoribosyltransferase 1): involved in, ISS
- NT5C2 (5'-nucleotidase, cytosolic II): involved in, IBA

Further genes annotated to more specific terms (13):
PAICS, GART, AMPD3, ADSL, ATIC, URAD, PPAT, AMPD1, NT5C1A, APRT, XDH, NT5C, AMPD2
